RP11-446J8.1
Homo sapiens, miEAA, NPInter precursor

microRNAs (2):
- hsa-mir-196a-2
- hsa-mir-98
